# red or far-red light photoreceptor activity

Organism: Danio rerio
Source: Gene Ontology annotations
Aspect: molecular function
Evidence codes: NAS non-traceable author statement

The function of absorbing and responding to electromagnetic radiation with a wavelength of approximately 660-730nm. The response may involve a change in conformation.

Genes annotated directly (1):
- opn1lw1 (opsin 1 (cone pigments), long-wave-sensitive, 1): enables, NAS PMID:10349976

Identifier: GO:0009883
Synonyms: red/far-red light photoreceptor activity
Parent terms: is a photoreceptor activity
